# retinal pigment epithelium cell line

Organism: Homo sapiens
Source: Harmonizome dataset TISSUES Text-mining Tissue Protein Expression Evidence Scores
Set type: tissue
Association: protein-tissue associations from automated text-mining of biomedical literature
Measurement: association by text-mining

Genes (212):
RLBP1, RPE65, EMP2, OCLN, TFPT, ERF, TJP1, HYAL3, SLC1A6, CLDN1, CLDN7, TXN2, HMOX1, VEGFA, SMARCA2, PRPF31, ARSI, MXD1, RGR, MYO3A, ITGA1, TGFB2, EPHA6, FGF5, TNFRSF10D,
MIRLET7E, BEST1, AIFM1, AKT1, SLC15A3, MYO7A, SLC7A11, MIRLET7D, SLC39A2, NFIC, NFIX, MFRP, BDKRB1, MITF, SLC30A5, SLC15A4, SUMF1, MIR26B, PLA2G6, ARR3, SLC16A8, RARB, BDKRB2, KEAP1, SQSTM1,
BAMBI, ALOX15B, ORAI1, BSG, FBXL15, MIR15B, CCL2, MMP2, SLC1A7, SLC19A1, DDIT3, STIM1, ATF6, CLDN3, STIM2, ELF5, NFIB, GCLC, ABCC4, CARM1, CRB1, KRT18, NFIA, SMAD2, EHF,
MIRLET7B, TNFSF18, LEFTY2, ANXA5, FABP5, CLDN4, FN1, GATA1, ELN, MSRA, JAM3, HDGF, TNNT1, GLB1, TNF, C1QTNF5, IRF1, FGF2, USH2A, TMSB10, ELF3, IGFBP5, CDON, TNFRSF6B, RET,
PDCD1LG2, TGFB1, IL1B, HAT1, CASP4, FGFR3, IGFBP7, SLC1A1, COL4A1, BAX, WRN, TFE3, NR1I2, SEMG1, PPP6C, CKMT2, CX3CR1, SRRM1, CD46, ACP2, PPP5C, PPP3CC, TIMP2, MERTK, PPP2CB,
CXCL6, GCLM, PPEF1, PPP1CB, FASLG, ICAM1, TFPI2, CTSD, PPP3CB, PNPLA2, ADH5, IGFBP3, PPP1CC, PPP3CA, NEUROG1, CIITA, ESAM, CASP3, TNFSF4, JUN, BSN, PPP4C, FLT1, NLRP3, IGFBP6,
PPP1CA, SLC1A5, TNFRSF18, TFPI, TIMP3, PDE5A, RARA, FGF1, RARS1, ABCC3, LGALS3, NHERF1, ERVW-1, TRPC1, ABCG2, STAT4, ATG5, MLXIPL, UBC, CYP11B1, RPS27A, CYP21A2, FGFR2, SLC16A3, HADH,
PMP22, UBB, HGF, LYN, PI3, TMEM11, FGF9, ITGA5, CTNNB1, PXN, CRHR2, MET, NPPA, ELAVL1, GSK3B, ACTA1, KRT8, MTTP, TAP1, STAT1, DCX, CCND1, CXCL1, RB1, OTX2,
KNG1, ADCYAP1, SRC, FAAH, CDH1, CRYZ, CD48, SLC2A1, MAPK8, CYP11B2, UCN, KCNMA1
